Gene list: positive thymic t cell selection
Species: Homo sapiens
Database: Harmonizome dataset GO Biological Process Annotations 2015
Description: The process of sparing immature T cells in the thymus which react with self-MHC protein complexes with low affinity levels from apoptotic death. (Gene Ontology, GO_0045059)
Link: http://amigo.geneontology.org/amigo/term/GO:0045059
Set type: biological process

Genes (8):
SRF ITPKB CD74 STK11 SHH ZAP70 DOCK2 CD3D
